ACADS (Homo sapiens): relations recorded in curated interaction databases

ACADS interacts with ARHGAP26 (BioGRID) [PMID 26344197]; CCN2 (BioGRID) [PMID 33961781]; CLIC4 (BioGRID) [PMID 26344197]; DPEP1 (IntAct/BioGRID) [PMID 28514442, 33961781]; E2F3 (IntAct) [PMID 22157815]; ESS2 (IntAct/BioGRID) [PMID 28514442, 33961781]; EZH2 (BioGRID) [PMID 36517590]; GGT7 (BioGRID) [PMID 33961781]; IRF7 (IntAct/BioGRID) [PMID 21988832]; KCNK3 (IntAct) [PMID 36012204]; KIF6 (IntAct/BioGRID) [PMID 28514442, 33961781]; LYRM2 (IntAct/BioGRID) [PMID 28514442, 33961781]; POGLUT1 (BioGRID) [PMID 35831314]; RING1 (IntAct/BioGRID) [PMID 28514442, 33961781]; SEC22C (IntAct/BioGRID) [PMID 26186194, 28514442, 33961781]; SEPHS1 (BioGRID) [PMID 26344197]; SHMT2 (BioGRID) [PMID 35831314]; STX5 (IntAct/BioGRID) [PMID 28514442]; SUN2 (IntAct/BioGRID) [PMID 28514442, 33961781]; TRIM67 (BioGRID) [PMID 36215168]; ZRANB1 (BioGRID) [PMID 35944360].